Disease: X-linked spermatogenic failure 8
Species: Homo sapiens
Database: Alliance of Genome Resources disease annotations
Description: A spermatogenic failure characterized by sperm with head and midpiece defects, deformed and detached acrosomes, and markedly reduced progressive motility that has material basis in hemizygous mutation in the CYLC1 gene on chromosome Xq21.1.
Identifier: DOID:0070599
Synonyms: SPGFX8
Parent terms: is a X-linked monogenic disease; is a spermatogenic failure
Evidence codes: IAGP association of genotype and phenotype; IEA electronic annotation

Associated genes (1):
- CYLC1 (cylicin 1): implicated, IAGP | implicated via orthology, IEA based on Cylc1 (Mmu)
